Organism: Drosophila melanogaster
Source: Gene Ontology annotations
Aspect: biological process
Evidence codes: IBA biological aspect of ancestor; IEA electronic annotation

Genes annotated directly (4):
- CG8112 (uncharacterized protein): involved in, IBA
- dare (defective in the avoidance of repellents): involved in, IEA
- Hsl (Hormone-sensitive lipase): involved in, IEA
- nvd (neverland): involved in, IEA

Further genes annotated to more specific terms (3):
Pmvk Mvk Mvd

GO term: cholesterol metabolic process
The chemical reactions and pathways involving cholesterol, cholest-5-en-3 beta-ol, the principal sterol of vertebrates and the precursor of many steroids, including bile acids and steroid hormones. It is a component of the plasma membrane lipid bilayer and of plasma lipoproteins and can be found in all animal tissues.
Identifier: GO:0008203
Synonyms: cholesterol metabolism
Parent terms: is a sterol metabolic process; is a secondary alcohol metabolic process
Child terms with annotated genes: cholesterol biosynthetic process (3)
